# proteoglycan binding

Organism: Danio rerio
Source: Gene Ontology annotations
Aspect: molecular function
Evidence codes: IBA biological aspect of ancestor; ISS sequence or structural similarity

Binding to a proteoglycan, any glycoprotein in which the carbohydrate units are glycosaminoglycans.

Genes annotated directly (2):
- ada2a (adenosine deaminase 2a): enables, ISS
- fn1a (fibronectin 1a): enables, IBA

Further genes annotated to more specific terms (2):
apoeb, sdcbp

Identifier: GO:0043394
Parent terms: is a protein binding; is a carbohydrate derivative binding
Child terms with annotated genes: heparan sulfate proteoglycan binding (1); syndecan binding (1)
